Organism: Homo sapiens
Source: ChEA3, ARCHS4 co-expression library
Content: the 300 genes whose expression follows the factor's most closely across public RNA-seq samples

Co-expressed genes (300):
GOLGA8O, ACIN1, ADAR, NUP210, DFFB, GCN1, SMARCD2, PBX2, PRRC2A, EEF2, BLTP2, SMG5, SRRM2, ILF3, INPPL1, PIP5K1A, KMT2D, SP1, INTS3, UBTF, LMNB1, HNRNPL, TRRAP, KDM5C, POLE,
PRPF8, EIF4B, GIGYF1, APH1A, NSD1, PRRC2B, CHD4, GTF2I, HDGF, KMT2B, PLCG1, MAZ, NOP9, HNRNPUL1, ZNF512B, MTA2, SNRNP200, U2AF2, CPSF7, ZNF217, RCC2, SRCAP, USP32, CPSF1, SYMPK,
SUPT6H, HUWE1, RNF40, PCNX3, KDM3B, RPL7A, EEF1G, ZNF646, SF3B2, SEC16A, AKT1, WDR89, SF1, BAG6, GTF3C1, GOLGA8N, PPP1R1AP1, SF3B3, RPL4, CNOT1, LENG8, MTA1, CSDE1, PIEZO1, DDX11,
KDM2A, ARHGEF2, GRK2, CERS2, UBR5, DDX42, TNRC18, HNRNPU, DCAF15, MED13L, UBR4, BAZ2A, SMCR8, HCFC1, NSD2, LDB1, DDX17, CAD, GSE1, INCENP, MOGS, CLASRP, PRKDC, NUP205, CMTR1,
PRKCSH, ANAPC2, CBX2, DUS1L, UBAP2L, PKN1, UPF1, POM121, NUMA1, DNM2, TCF20, ZFP64, FBRS, RPL23AP52, TAOK2, USP19, FUS, DENND4B, TRIM28, DHX9, DDX23, SRRT, MED12, CHD3, ENSA,
GANAB, RNF169, DIDO1, NUFIP2, INTS1, ZNF687, ATXN2L, RARA, EIF3C, ZNF609, SNRNP70, SFPQ, DAZAP1, NACAP7, XPO1, NR2C2, DDX39B, RPL23AP42, POLR1A, FBXL19, TCF3, SCRIB, GOLGA2P7, DGKD, NUP153,
ANP32A, PREX1, NBEAL2, DDB1, UQCR11, VARS2, TYK2, RBX1, ZBTB7B, ZNF598, SUGP2, KHDC4, NEURL4, TICRR, FAM193B, SSRP1, PRPF19, MLLT6, DCAF8, CHD8, LSM14B, MAML1, NONO, GLYR1, NCAPD2,
ZC3H11A, ATXN7L3, CCAR2, PRR12, MARK2, UBQLN4, NCOA3, CREBZF, MCL1, TMEM259, HIRA, KHNYN, PPP6R1, NMTRS-TGA3-1, IGHD1-1, IGHD1-14, IGHD1-20, IGHD1-26, IGHD1-7, IGHD1OR15-1A, IGHD1OR15-1B, IGHD2-21, IGHD4-11, IGHD4-17, IGHD4-23,
IGHD4-4, IGHD4OR15-4A, IGHD4OR15-4B, IGHD5-12, IGHD5-18, IGHD5-24, IGHD5-5, IGHD5OR15-5A, IGHD5OR15-5B, IGHD6-13, IGHD6-19, IGHD6-25, IGHD6-6, IGHD7-27, IGHVIII-22-2, TRBD1, TRDD1, TRDD2, TRDD3, TRIM60P10Y, ELOCP4, EIF4G1, CABIN1, POMP, KRTAP5-14P,
TSPY21P, ELOCP13, IGHD3OR15-3A, IGHD3OR15-3B, PYGO2, RPRD2, STRN4, SETD1B, JRK, YWHAEP2, WASH5P, ARHGEF11, COXFA4, RPL12, RECQL4, SKP1, ARID1A, SRP14, MSI2, DCAF7, MTND3P3, BRD2, ELOCP9, SETD1A, TSPY16P,
CRAMP1, RBM33, KPNB1, SF3A1, REPIN1, CLK2, RNF44, TRIM25, CDY8P, UBA1, TSSK5P, MDC1, IGHD2OR15-2A, IGHD2OR15-2B, CSNK1G2, ANAPC1, GNB2, PDCD11, MTOR, BRIP1, VARS1, TOMM5, DHX37, WDR6, PPP1R9B,
HNRNPK, ZNF664, DDX54, UGGT1, DOT1L, XPO6, SKIC2, ZNF768, RFX5, RPS17, CUL9, DAD1, TRIM37, YBX1, RAVER1, DLST, PKD1P1, TET3, MTND3P20, LRPPRC, EIF3B, RGL2, SETD5, HIGD1A, SMG7

Transcription factor: SETDB1 (SET domain bifurcated histone lysine methyltransferase 1)
